PMC7054255-41416 2019 713 MOESM1 ESM.docx-0-ERBB3 ERBB3
Homo sapiens, Enrichr library Rummagene kinases

Study: PMC7054255
Set type: gene sets mined from supplementary tables of open-access papers
Resource: https://rummagene.com/

Genes (16):
ERBB4 ERCC2 ERG ERRFI1 ESR1 ETV1 ETV4 ETV5 ETV6 EWSR1 EZH2 FBXW7 FGFR1 FGFR2 FGFR3 FGFR4
